peptidyl-lysine acetylation
Escherichia coli K-12, Gene Ontology annotations

The acetylation of peptidyl-lysine.

Identifier: GO:0018394
Parent terms: is a protein acetylation; is a peptidyl-lysine modification
Child terms with annotated genes: internal peptidyl-lysine acetylation (6)
Aspect: biological process
Evidence codes: IDA direct assay

Genes annotated directly (1):
- acs (acetyl-CoA synthetase (AMP-forming)): involved in, IDA PMID:15327942

Further genes annotated to more specific terms (6):
cheY, patZ, phnO, rimI, yiaC, yjaB
